Organism: Homo sapiens
Source: Rat Genome Database Pathway Ontology annotations
Evidence codes: EXP inferred from experiment

Genes annotated directly: EXP from SMPDB (20):
- COL1A1 (collagen type I alpha 1 chain)
- F10 (coagulation factor X)
- F11 (coagulation factor XI)
- F12 (coagulation factor XII)
- F13A1 (coagulation factor XIII A chain)
- F13B (coagulation factor XIII B chain)
- F2 (coagulation factor II, thrombin)
- F3 (coagulation factor III, tissue factor)
- F5 (coagulation factor V)
- F7 (coagulation factor VII)
- F8 (coagulation factor VIII)
- F9 (coagulation factor IX)
- FGA (fibrinogen alpha chain)
- FGB (fibrinogen beta chain)
- FGG (fibrinogen gamma chain)
- GGCX (gamma-glutamyl carboxylase)
- KLKB1 (kallikrein B1)
- PLAT (plasminogen activator, tissue type)
- PLG (plasminogen)
- VKORC1 (vitamin K epoxide reductase complex subunit 1)

Pathway: acenocoumarol pharmacodynamics pathway
The pathway of acenocoumarol-target interaction and of the biochemical or physiological responses to drug. Acenocoumarol is used as anticoagulant that antagonizes the vitamin K dependent clotting pathway. Genetic variations can cause differences in the response of the organism to the drug.
Identifier: PW:0001600
Parent terms: is a acenocoumarol drug pathway
